quinone binding
Mus musculus, Gene Ontology annotations

Binding to a quinone, any member of a class of diketones derivable from aromatic compounds by conversion of two CH groups into CO groups with any necessary rearrangement of double bonds.

Identifier: GO:0048038
Parent terms: is a small molecule binding
Child terms with annotated genes: ubiquinone binding (7)
Aspect: molecular function
Evidence codes: IBA biological aspect of ancestor; IEA electronic annotation; ISO sequence orthology; ISS sequence or structural similarity; NAS non-traceable author statement

Genes annotated directly (5):
- Aoc3 (amine oxidase, copper containing 3): enables, IEA; ISS; ISO
- Cbr4 (carbonyl reductase 4): enables, ISS; IBA; IEA; ISO
- Dhodh (dihydroorotate dehydrogenase): enables, ISO
- Etfdh (electron transferring flavoprotein, dehydrogenase): enables, IEA; ISO
- Hsd17b8 (hydroxysteroid 17-beta dehydrogenase 8): enables, IBA

Genes annotated directly: enables, IEA (7):
- Aoc1 (amine oxidase, copper-containing 1)
- Aoc1l1 (amine oxidase copper containing 1-like 1)
- Aoc1l2 (amine oxidase copper containing 1-like 2)
- Aoc1l3 (amine oxidase copper containing 1-like 3)
- Aoc2 (amine oxidase copper containing 2)
- Ndufs2 (NADH:ubiquinone oxidoreductase core subunit S2)
- Ndufs7 (NADH:ubiquinone oxidoreductase core subunit S7)

Complexes and other annotated entities (1):
- Mitochondrial respiratory chain complex I: enables, NAS PMID:30030361

Further genes annotated to more specific terms (5):
Coq10a, Coq10b, mt-Nd4, Sdhb, Sdhd
